Organism: Homo sapiens
Source: KEA3, mentha library
Content: binding partners from mentha

Interacting proteins (92):
- AAK1 (AP2 associated kinase 1)
- ACTRT1 (actin related protein T1)
- AFAP1 (actin filament associated protein 1)
- ALK (ALK receptor tyrosine kinase)
- AP2A1 (adaptor related protein complex 2 subunit alpha 1)
- AP2A2 (adaptor related protein complex 2 subunit alpha 2)
- AP2B1 (adaptor related protein complex 2 subunit beta 1)
- AP2M1 (adaptor related protein complex 2 subunit mu 1)
- APP (amyloid beta precursor protein)
- AR (androgen receptor)
- ATP13A2 (ATPase cation transporting 13A2)
- AXIN1 (axin 1)
- BAG5 (BAG cochaperone 5)
- BMP2K (BMP2 inducible kinase)
- C5AR2 (complement C5a receptor 2)
- CALM3 (calmodulin 3)
- CALML3 (calmodulin like 3)
- CAPZB (capping actin protein of muscle Z-line subunit beta)
- CCNG1 (cyclin G1)
- CDK5 (cyclin dependent kinase 5)
- CEP162 (centrosomal protein 162)
- CHMP4A (charged multivesicular body protein 4A)
- CLASRP (CLK4 associating serine/arginine rich protein)
- CLINT1 (clathrin interactor 1)
- CLTA (clathrin light chain A)
- CLTB (clathrin light chain B)
- CLTC (clathrin heavy chain)
- CLTCL1 (clathrin heavy chain like 1)
- CPM (carboxypeptidase M)
- CPSF7 (cleavage and polyadenylation specific factor 7)
- DAB2 (DAB adaptor protein 2)
- DBN1 (drebrin 1)
- DENND1A (DENN domain containing 1A)
- DMWD (DM1 locus, WD repeat containing)
- EDRF1 (erythroid differentiation regulatory factor 1)
- EPS15 (epidermal growth factor receptor pathway substrate 15)
- FAM174A (family with sequence similarity 174 member A)
- FEM1B (fem-1 homolog B)
- GOLGB1 (golgin B1)
- GPX7 (glutathione peroxidase 7)
- GTSE1 (G2 and S-phase expressed 1)
- HIP1 (huntingtin interacting protein 1)
- HIP1R (huntingtin interacting protein 1 related)
- HSCB (HscB mitochondrial iron-sulfur cluster cochaperone)
- HSPA8 (heat shock protein family A (Hsp70) member 8)
- HSPBP1 (HSPA (Hsp70) binding protein 1)
- IARS2 (isoleucyl-tRNA synthetase 2, mitochondrial)
- ICOS (inducible T cell costimulator)
- INF2 (inverted formin 2)
- KIDINS220 (kinase D interacting substrate 220)
- KIF3A (kinesin family member 3A)
- LGR4 (leucine rich repeat containing G protein-coupled receptor 4)
- LIMA1 (LIM domain and actin binding 1)
- LRRK1 (leucine rich repeat kinase 1)
- LRRK2 (leucine rich repeat kinase 2)
- MISP (mitotic spindle positioning)
- MYO1C (myosin IC)
- MYO6 (myosin VI)
- NTRK1 (neurotrophic receptor tyrosine kinase 1)
- NUMB (NUMB endocytic adaptor protein)
- OCRL (OCRL inositol polyphosphate-5-phosphatase)
- PALS1 (protein associated with LIN7 1, MAGUK p55 family member)
- PARP10 (poly(ADP-ribose) polymerase family member 10)
- PHGDH (phosphoglycerate dehydrogenase)
- PHKG2 (phosphorylase kinase catalytic subunit gamma 2)
- PICALM (phosphatidylinositol binding clathrin assembly protein)
- PIK3C2A (phosphatidylinositol-4-phosphate 3-kinase catalytic subunit type 2 alpha)
- PLEKHA7 (pleckstrin homology domain containing A7)
- PLXNA3 (plexin A3)
- PSMA5 (proteasome 20S subunit alpha 5)
- PUS7L (pseudouridine synthase 7 like)
- RAB29 (RAB29, member RAS oncogene family)
- RABGEF1 (RAB guanine nucleotide exchange factor 1)
- RBM14 (RNA binding motif protein 14)
- SACK1B (scaffolding CK1 anchoring protein B)
- SACK1H (scaffolding CK1 anchoring protein H)
- SEC13 (SEC13 homolog, nuclear pore and COPII component)
- SEC16A (SEC16 homolog A, endoplasmic reticulum export factor)
- SEC24C (SEC24 homolog C, COPII component)
- SP1 (Sp1 transcription factor)
- SPTAN1 (spectrin alpha, non-erythrocytic 1)
- STAMBP (STAM binding protein)
- STAMBPL1 (STAM binding protein like 1)
- STON2 (stonin 2)
- SYNPO (synaptopodin)
- TGOLN2 (trans-golgi network protein 2)
- TNK1 (tyrosine kinase non receptor 1)
- TNK2 (tyrosine kinase non receptor 2)
- USO1 (USO1 vesicle transport factor)
- WNK1 (WNK lysine deficient protein kinase 1)
- XPR1 (xenotropic and polytropic retrovirus receptor 1)
- ZNF106 (zinc finger protein 106)

Kinase: GAK (cyclin G associated kinase)
